# ZNF513 (zinc finger protein 513)

Organism: Homo sapiens
Source: ChEA3 tissue library, prostate
Content: genes co-expressed with the factor in samples of this tissue

Co-expressed genes (300):
STK11IP, NAA80, IP6K2, MAPRE3, WBP1, TMEM198, AC093162.5, UCN, ADGRF3, RP11-694I15.7, CAPN10, FAHD2CP, ARHGEF33, NONOP2, SYN2, TMEM150A, INO80B, PJVK, PFN4, TMEM115, RNF25, ZFAND2B, ESPNL, CNPPD1, STK25,
AAMP, OXER1, COLQ, ACTR1B, LYG1, AUP1, ERCC3, USF1, PPOX, CLEC4F, WDR6, XXCOS-LUCA11.5, SLC6A1, CCDC71, CCR3, SNORC, RP11-488L18.3, CRACDL, PCGF1, AC093838.4, ASPRV1, CXCR2P1, KRT8P15, RFX8, HOXD1,
DNAJB2, HOXD3, ECEL1, RP11-111H13.1, GORASP1, RP11-724O16.1, HOXD4, NRBP1, RNF123, AC097359.2, MATN3, OR7E91P, NDUFAF4P3, HDAC11, ATG4B, SLC23A3, RPL37A, VIT, FTOP1, RPSAP18, ANKRD53, KLHDC8B, ARL8A, CIMIP2C, KCNIP3,
ZCWPW2, NRADDP, TMEM81, ZNF692, EIF2B4, FNDC4, OR2L13, VAX2, UBE2FP1, MZT2B, PDCD1, GJC2, VMA22, SLC22A14, MRPS18AP1, M1AP, AC006011.4, POMC, BRPF1, ICOS, AL513523.1, AL513523.2, SLC4A3, DOK1, NHLH1,
GPR55, KLHDC9, RUFY4, RP11-290P14.2, ZMYND10, RASSF1, RP11-690I21.1, GCKR, KRABD1, PREB, TNFAIP6, NLRC4, IL36R, CCDC12, ASS1P2, CATSPERE, ACVR1C, DNAJC19P5, RP11-29H23.6, AC064836.3, P4HTM, AC090945.1, KLHDC8A, HYAL1, INKA1,
AC013264.1, MAP3K19, EMX1, GPR75-ASB3, SUSD4, ZAP70, LCE5A, CAMK1, FAM228A, RP11-565J7.1, MRPL53, KCNK2, CYS1, TTC31, MTATP6P26, USP21, WNT9A, RPL18AP7, MOGS, AC009336.19, RP11-195C7.3, CACNA2D2, LAPTM4A, FAM194C, MTCO2P16,
CCRL2, MTATP6P16, QARS, RP5-1061H20.3, AC009303.3, AC094019.4, ABCG5, CPO, MAP10, MED28P3, MTND5P27, AC105402.3, SPMIP3, PPP2R2DP1, MTND5P25, FUCA1P1, CLK2, MTATP6P17, MIX23P3, KCNS3, AC074117.13, SLC22A13, RP11-401N16.2, AC109829.1, PTRHD1,
AGPS-DT, HOXD8, ABCG8, MTCO2P17, RP11-365O16.5, USP19, RP11-287D1.3, MTCO3P17, AC006461.2, AC073415.2, AXDND1, PHB1P11, MTCO3P43, ERICH2, SULT6B1, ATRIP, HSD17B7P1, TRIM67, CLK1, RDH8, AC073410.1, PGAM1P4, RP11-537E18.1, SAP18P3, RP11-565P22.6,
ECEL1P2, AC105402.2, EIPR1, MTND3P17, DUSP5P1, SNX25P1, HYAL2, PARP3, ECEL1P1, UCN2, AC108463.2, CHST10, PDCL3P6, TMEM42, RPL23AP36, OR7E121P, SIX2, SEC13P1, DRC1, AC013267.1, GMCL1P2, RP11-479F13.1, C2orf66, PLB1, ABHD14A,
PTPN23, RP5-1087E8.2, MTND5P35, RP11-136C24.3, RP11-348H3.2, TMEM175, VAMP8, MON1A, NDUFA3P3, RP11-27M5.1, DMRTC2, FCRLA, GUK1, MTCO1P21, AC016717.1, MTND3P2, RP13-512J5.1, GPR62, KCNF1, UBBP2, GLULP6, RPS29P6, RP11-107G24.3, MTCO1P17, CMTM8,
AC007279.2, EEF1B2P7, MYL6BP1, RBM44, RP11-562I5.1, TACR1, OR2T8, AC110754.3, MTND5P8, RP11-341N2.5, C2orf15, RP4-775D17.1, CCR5, AC092162.2, RP3-435K13.1, AC108032.1, GHC-210E9.2, FDPSP1, AC114760.1, LEFTY1, DYNLT3P2, LYZL4, AC104306.1, ARPC3P2, RP11-423F24.3,
SNRPFP4, CDK15, ATP6V0E1P2, RP11-548N1.1, CTD-2248H3.1, AC073069.2, MTCO1P54, TPMTP2, NTSR2, OR2M4, OSTCP2, PCED1CP, AC018867.1, ARPC4, HNRNPA1P59, RP11-88L20.1, COX6CP14, RPL23AP92, AC007559.1, CFAP141, CD207, SCN5A, CYCSP10, KB-1592A4.16, LMAN2L
